Organism: Saccharomyces cerevisiae S288C
Source: Gene Ontology annotations
Aspect: molecular function
Evidence codes: IMP mutant phenotype; NAS non-traceable author statement

Genes annotated directly (1):
- ECM9 (Ecm9p): enables, IMP (part of protein targeting to membrane; part of autophagy; has input YKT6) PMID:40049413; IMP (part of protein targeting to membrane; part of fungal-type cell wall organization; has input YKT6) PMID:40049413

Complexes and other annotated entities (1):
- Protein geranylgeranyltransferase type III complex: enables, NAS PMID:40049413

GO term: geranylgeranyltransferase type III activity
Catalyzes the covalent addition of a geranylgeranyl group to a mono-farnesylated substrate via a thioether linkage to a cysteine residue located within a conserved C-terminal tandem cysteine motif (CCAIM or CCIIM) that is used in substrate recognition. Known substrates include mono-farnesylated Golgi SNARE proteins.
Identifier: GO:0170068
Synonyms: Geranylgeranyl transferase type-3 activity; geranylgeranyltransferase type 3 activity; GGTase-3 activity; GGTase-III activity; GGTase3 activity
Parent terms: is a protein geranylgeranyltransferase activity
